# protein carrier activity

Organism: Candida albicans SC5314
Source: Gene Ontology annotations
Aspect: molecular function
Evidence codes: IBA biological aspect of ancestor

Directly binding to a protein and delivering it either to an acceptor molecule or to a specific location.

Genes annotated directly (1):
- CAALFM_C502210WA (uncharacterized protein): enables, IBA

Further genes annotated to more specific terms (17):
CAALFM_C204770WA, CAALFM_C204780WA, CAALFM_C504550WA, CAALFM_C504620CA, CAALFM_C504640CA, CAALFM_C601850WA, CAALFM_C701600WA, CAALFM_C702470CA, CAALFM_CR03640CA, CAC1, CAC2, CDC68, HIR1, MSI3, TIM10, TIM12, VPS75

Identifier: GO:0140597
Synonyms: protein carrier chaperone
Parent terms: is a molecular carrier activity
Child terms with annotated genes: membrane insertase activity (6); unfolded protein holdase activity (1); membrane protein dislocase activity (1); histone chaperone activity (9)
